Spondylitis
Homo sapiens, Human Phenotype Ontology gene annotations

Inflammation of the vertebrae (vertebral bodies) or spine.

Identifier: HP:0033631
Parent terms: is a Abnormality of the vertebral column

Genes with this phenotype in their diseases (1):
- SOCS1 (suppressor of cytokine signaling 1): autoinflammatory syndrome with immunodeficiency (OMIM:619375, 1/10)
